positive regulation of hepatocyte differentiation
Macaca mulatta, Gene Ontology annotations

Any process that activates or increases the rate or extent of hepatocyte differentiation.

Identifier: GO:0070368
Synonyms: positive regulation of liver cell differentiation; up regulation of hepatocyte differentiation; up-regulation of hepatocyte differentiation; upregulation of hepatocyte differentiation
Parent terms: is a positive regulation of epithelial cell differentiation; is a positive regulation of multicellular organismal process; is a regulation of hepatocyte differentiation
Regulates: positively regulates hepatocyte differentiation
Aspect: biological process
Evidence codes: IEA electronic annotation

Genes annotated directly (1):
- MESP1 (mesoderm posterior bHLH transcription factor 1): involved in, IEA
